Organism: Homo sapiens
Source: Human Phenotype Ontology gene annotations

Genes with this phenotype in their diseases (4):
- PRPF8 (pre-mRNA processing factor 8): retinitis pigmentosa 13 (OMIM:600059, 1/11)
- ARL3 (ARF like GTPase 3): retinitis pigmentosa 83 (OMIM:618173)
- COL2A1 (collagen type II alpha 1 chain): multiple epiphyseal dysplasia, Beighton type (OMIM:132450)
- RPGRIP1 (RPGR interacting protein 1): Leber congenital amaurosis 6 (OMIM:613826, 1/9)

Phenotype: Asteroid hyalosis
The presence of small, white vitreous opacities consisting of calcium phosphate and complex, layered lipid deposits.
Identifier: HP:0030672
Parent terms: is a Abnormal vitreous humor morphology
